Organism: Homo sapiens
Source: Rat Genome Database disease ontology annotations
Evidence codes: IAGP association of genotype and phenotype

Genes annotated directly (1):
- SLC7A14 (solute carrier family 7 member 14): IAGP from ClinVar; IAGP from OMIM; IAGP from ClinVar PMID:28492532

Disease: retinitis pigmentosa 68
A retinitis pigmentosa that has material basis in mutation in the SLC7A14 gene on chromosome 3q26.
Identifier: DOID:0110374
Synonyms: RP68; SLC7A14-RELATED CONDITION
Parent terms: is a autosomal recessive disease; is a retinitis pigmentosa
